Organism: Arabidopsis thaliana
Source: Gene Ontology annotations
Aspect: molecular function
Evidence codes: IBA biological aspect of ancestor; IDA direct assay; IEA electronic annotation

Genes annotated directly (3):
- ENO1 (enolase 1): enables, IDA PMID:19223001; IEA; IBA
- LOS2 (Enolase): enables, IDA PMID:12032082; IDA PMID:34102568; IEA; IBA
- ENOC (cytosolic enolase): enables, IEA; IBA

GO term: phosphopyruvate hydratase activity
Catalysis of the reaction: 2-phospho-D-glycerate = phosphoenolpyruvate + H2O.
Identifier: GO:0004634
Synonyms: 2-phospho-D-glycerate-hydrolase activity
Parent terms: is a hydro-lyase activity
